Set: Latent autoimmune diabetes mellitus in adult
Species: Homo sapiens
Database: Enrichr library DisGeNET
Set type: genes associated with a disease
Resource: https://www.disgenet.org

Genes (30):
CTLA4, DNMT3B, FOXP3, GAD1, GAD2, GEM, HLA-B, HLA-C, HLA-DOA, HLA-DQB1, HLA-DRB1, IFNG, IL10, IL2RA, INS, INSM2, ISG20, KIR3DL1, LINC01193, LOC105369230, MICA, PTPN22, RBM45, SLC30A10, SLC30A8,
SUMO4, TCF7L2, TSPAN8, VDR, ZMIZ1
